Organism: Homo sapiens
Source: Enrichr library Rare Diseases GeneRIF Gene Lists
Set type: genes associated with a disease
Resource: https://www.ncbi.nlm.nih.gov/gene/about-generif

Genes (156):
AKT1 ALDH2 APEX1 ATM ATR BACH1 BARD1 BLM BOD1L1 BRCA1 BRCA2 BRIP1 BRK1 CASP3 CDKN1A CDKN2A CENPS CENPX CFTR CHEK1 CHEK2 CSF3R CTNNB1 CXCL8 DCLRE1B
DDX11 DKC1 DNA2 E2F1 EIF2AK2 ERCC1 ERCC2 ERCC3 ERCC4 ERCC5 ERCC6 ERCC8 EXO1 FAAP20 FAAP24 FAN1 FANCA FANCB FANCC FANCD2 FANCE FANCF FANCG FANCI FANCL
FANCM FEN1 FOCAD FOXM1 GATA2 GSTP1 H2AX HELQ HES1 HLA-DRB1 HMOX1 HSP90AA1 IFNG IL10 IL1B IL6 IRF1 KAT5 KEAP1 LIG1 LMNA MAFG MAPK8 MDC1 MECOM
MGMT MIR122 MIR155 MLH1 MLH3 MORF4L1 MPL MRE11 MSH2 MSH3 MSH6 NBN NFE2L2 NPM1 NQO1 OGG1 PAK1 PALB2 PARP1 PCNA PMS1 PMS2 POLB POLD1 POLE
POLH POLI POLK POLQ PRKDC PTCH1 RAD18 RAD23B RAD50 RAD51 RAD51C RAD51D RAD52 RBBP8 REV1 REV3L RFWD3 RNF8 RPA1 RPA2 RPA3 RUNX1 SLX4 SMAD4 SMARCA4
SPTAN1 STAT1 STK11 TERT TGFB1 THPO TLR8 TNF TOPBP1 TP53 TP53BP1 TP73 UBE2A UBE2T UHRF1 UIMC1 UNG USP1 USP12 WDR48 XPA XPC XPO1 XRCC1 XRCC2
XRCC3 XRCC4 XRCC5 XRCC6 ZBTB32 ZNF350

Set: Congenital aplastic anemia
